positive regulation of angiogenesis
Danio rerio, Gene Ontology annotations

Any process that activates or increases angiogenesis.

Identifier: GO:0045766
Synonyms: up regulation of angiogenesis; up-regulation of angiogenesis; upregulation of angiogenesis
Parent terms: is a regulation of angiogenesis; is a positive regulation of vasculature development
Regulates: positively regulates angiogenesis
Child terms with annotated genes: positive regulation of sprouting angiogenesis (3)
Aspect: biological process
Evidence codes: IBA biological aspect of ancestor; IEA electronic annotation; IGI genetic interaction; IMP mutant phenotype; ISS sequence or structural similarity

Genes annotated directly (7):
- elavl1a (ELAV like RNA binding protein 1a): acts upstream of or within, IMP PMID:23223443
- elmo1 (engulfment and cell motility 1 (ced-12 homolog, C. elegans)): acts upstream of or within, IMP PMID:20466982
- mtdhb (metadherin b): involved in, IEA
- oxtra (oxytocin receptor a): acts upstream of or within, IMP PMID:22014522
- sirt1 (sirtuin 1): acts upstream of or within, IMP PMID:24940000
- utp15 (UTP15 small subunit processome component): acts upstream of or within, IGI with ZFIN:ZDB-GENO-111020-9, ZFIN:ZDB-MRPHLNO-070126-7 PMID:21949834
- vegfaa (vascular endothelial growth factor Aa): acts upstream of or within, IMP PMID:23132244

Genes annotated directly: involved in, IBA (8):
emilin2a, emilin2b, gata2a, kdr, kdrl, rapgef3, si:ch211-167j9.5, tek

Genes annotated directly: involved in, ISS (4):
aplnra fgf1a apela aplnrb

Further genes annotated to more specific terms (3):
- egfl6 (EGF like domain multiple 6)
- itgb1a (integrin subunit beta 1a)
- ptger3 (prostaglandin E receptor 3 (subtype EP3))
